# transport along microtubule

Organism: Sus scrofa
Source: Gene Ontology annotations
Aspect: biological process
Evidence codes: IBA biological aspect of ancestor; IEA electronic annotation

The movement of organelles or other particles from one location in the cell to another along microtubules, driven by motor activity.

Genes annotated directly (1):
- DYNC1I1 (dynein cytoplasmic 1 intermediate chain 1): involved in, IBA

Genes annotated directly: involved in, IEA (4):
- KIF1A (kinesin family member 1A)
- KIF1B (kinesin family member 1B)
- KIF3A (kinesin family member 3A)
- KIFBP (kinesin family binding protein)

Further genes annotated to more specific terms (112):
- BLOC1S5 (biogenesis of lysosomal organelles complex 1 subunit 5)
- BLOC1S3 (biogenesis of lysosomal organelles complex 1 subunit 3)
- AP3D1 (adaptor related protein complex 3 subunit delta 1)
- SSX2IP (SSX family member 2 interacting protein)
- WDR35 (WD repeat domain 35)
- PAFAH1B1 (platelet activating factor acetylhydrolase 1b regulatory subunit 1)
- FLOT2 (flotillin 2)
- CILK1 (ciliogenesis associated kinase 1)
- BLOC1S2 (biogenesis of lysosomal organelles complex 1 subunit 2)
- RAB21 (RAB21, member RAS oncogene family)
- HIF1A (hypoxia inducible factor 1 subunit alpha)
- ARL8A (ADP ribosylation factor like GTPase 8A)
- CLN3 (CLN3 lysosomal/endosomal transmembrane protein, battenin)
- DYNC2I1 (dynein 2 intermediate chain 1)
- AP3B1 (adaptor related protein complex 3 subunit beta 1)
- DCTN5 (dynactin subunit 5)
- SNAPIN (SNAP associated protein)
- A0A287AYW1
- STAU2 (staufen double-stranded RNA binding protein 2)
- HSPB1 (heat shock protein family B (small) member 1)
- DCTN4 (dynactin subunit 4)
- TMEM201 (transmembrane protein 201)
- SPAG17 (sperm associated antigen 17)
- ACTB (actin beta)
- DCTN1 (dynactin subunit 1)
- ATG5 (autophagy related 5)
- BICDL2 (BICD family like cargo adaptor 2)
- DYNC2LI1 (dynein cytoplasmic 2 light intermediate chain 1)
- IFT25 (intraflagellar transport 25)
- LOC102165761 (heterogeneous nuclear ribonucleoprotein U)
- DCTN2 (dynactin subunit 2)
- CLIP3 (CAP-Gly domain containing linker protein 3)
- IFT27 (intraflagellar transport 27)
- TMEM108 (transmembrane protein 108)
- SUN1 (Sad1 and UNC84 domain containing 1)
- SYBU (syntabulin)
- MGARP (mitochondria localized glutamic acid rich protein)
- IFT46 (intraflagellar transport 46)
- IFT52 (intraflagellar transport 52)
- IFT57 (intraflagellar transport 57)
- LCA5L (lebercilin LCA5 like)
- ARL8B (ADP ribosylation factor like GTPase 8B)
- KIF17 (kinesin family member 17)
- KIF3B (kinesin family member 3B)
- RHOT2 (ras homolog family member T2)
- IFT122 (intraflagellar transport 122)
- IFT56 (intraflagellar transport 56)
- BICDL1 (BICD family like cargo adaptor 1)
- ARMCX3 (armadillo repeat containing X-linked 3)
- TRAK2 (trafficking kinesin protein 2)
- HSBP1 (heat shock factor binding protein 1)
- KIF5B (kinesin family member 5B)
- BLOC1S1 (biogenesis of lysosomal organelles complex 1 subunit 1)
- PURA (purine rich element binding protein A)
- TRIM46 (tripartite motif containing 46)
- TTC21B (tetratricopeptide repeat domain 21B)
- SOD1 (superoxide dismutase 1)
- KIF1C (kinesin family member 1C)
- GRK2 (G protein-coupled receptor kinase 2)
- CAPZA1 (capping actin protein of muscle Z-line subunit alpha 1)
- DCTN6 (dynactin subunit 6)
- ACTR1A (actin related protein 1A)
- ARRB1 (arrestin beta 1)
- BORCS5 (BLOC-1 related complex subunit 5)
- BICD1 (BICD cargo adaptor 1)
- DYNLT2B (dynein light chain Tctex-type 2B)
- BLOC1S4 (biogenesis of lysosomal organelles complex 1 subunit 4)
- RAB17 (RAB17, member RAS oncogene family)
- APP (amyloid beta precursor protein)
- KIF3C (kinesin family member 3C)
- LCA5 (lebercilin LCA5)
- PCM1 (pericentriolar material 1)
- NEFL (neurofilament light chain)
- IFT74 (intraflagellar transport 74)
- BICD2 (BICD cargo adaptor 2)
- NETO1 (neuropilin and tolloid like 1)
- KIF5C (kinesin family member 5C)
- RAB1A (RAB1A, member RAS oncogene family)
- SPAST (spastin)
- HDAC6 (histone deacetylase 6)
- TTC21A (tetratricopeptide repeat domain 21A)
- CAPZB (capping actin protein of muscle Z-line subunit beta)
- IFT140 (intraflagellar transport 140)
- KIFC2 (kinesin family member C2)
- HAP1 (huntingtin associated protein 1)
- MAK (male germ cell associated kinase)
- FYCO1 (FYVE and coiled-coil domain autophagy adaptor 1)
- CEP131 (centrosomal protein 131)
- ARHGAP21 (Rho GTPase activating protein 21)
- LOC100520992 (protein ARMCX6)
- HTT (huntingtin)
- SPG11 (SPG11 vesicle trafficking associated, spatacsin)
- VAMP7 (vesicle associated membrane protein 7)
- ARMCX2 (armadillo repeat containing X-linked 2)
- SFPQ (splicing factor proline and glutamine rich)
- ACTR10 (actin related protein 10)
- DYNC2I2 (dynein 2 intermediate chain 2)
- ACTR1B (actin related protein 1B)
- IFT54 (intraflagellar transport 54)
- DTNBP1 (dystrobrevin binding protein 1)
- KIF16B (kinesin family member 16B)
- DCTN3 (dynactin subunit 3)
- IFT43 (intraflagellar transport 43)
- IFT172 (intraflagellar transport 172)
- TULP3 (TUB like protein 3)
- MAP1A (microtubule associated protein 1A)
- IFT88 (intraflagellar transport 88)
- DLG2 (discs large MAGUK scaffold protein 2)
- MECP2 (methyl-CpG binding protein 2)
- WDR19 (WD repeat domain 19)
- AP3S2 (adaptor related protein complex 3 subunit sigma 2)
- IFT81 (intraflagellar transport 81)

Identifier: GO:0010970
Synonyms: establishment of localization by movement along microtubule; movement along microtubule
Parent terms: is a microtubule-based movement; is a cytoskeleton-dependent intracellular transport; is a microtubule-based transport
Child terms with annotated genes: axo-dendritic transport (51); intraciliary transport (33); organelle transport along microtubule (56); protein transport along microtubule (7)
